MP_ABNORMAL_OUTER_DENSE_FIBER_MORPHOLOGY
Mus musculus, MSigDB 2026.2.Mm, Mammalian Phenotype Ontology

any structural anomaly of the highly condensed, modified intermediate cytoskeletal filaments strengthened by disulfide linked keratin proteins that progress from the midpiece to the principal piece of the sperm tail; outer dense fibers are believed to maintain flagellar elasticity and play a role in the protection of the sperm tail against shear forces during epididymal transport and ejaculation

Exact source: MP:0031356

Members (46):
Actl7b, Cfap44, Spag16, Lrrc46, Ccdc183, Dynlt2b, Katnb1, Tulp2, Prss55, Mns1, Bbs7, Mkrn2, Morn2, Dnah8, Spag6l, Zfy2, Styxl1, Ube2b, Odf2, Poc1b, Cep78, Cep72, Cfap91, Cfap61, Tex44,
Cfap65, Ccdc146, Dnah2, Tbc1d21, Cfap70, Pla2g3, Katnal2, Ppp1cc, Qrich2, Spag4, Fbxo24, Tnp2, Cfap206, Fam50b, Ccdc34, Cfap69, Tssk3, Tmem232, Ccdc38, Cfap43, Spag17
